Organism: Homo sapiens
Source: miEAA, GO Annotations indirect mature

microRNAs (203):
hsa-miR-10b-5p, hsa-miR-1227-3p, hsa-miR-1228-5p, hsa-miR-1249-5p, hsa-miR-125a-3p, hsa-miR-1271-5p, hsa-miR-1273h-5p, hsa-miR-1288-5p, hsa-miR-1297, hsa-miR-1303, hsa-miR-1321, hsa-miR-136-5p, hsa-miR-137-3p, hsa-miR-146a-5p, hsa-miR-149-3p, hsa-miR-149-5p, hsa-miR-151a-3p, hsa-miR-1587, hsa-miR-15a-5p, hsa-miR-16-1-3p, hsa-miR-16-5p, hsa-miR-17-5p, hsa-miR-181a-5p, hsa-miR-181b-5p, hsa-miR-181c-5p,
hsa-miR-181d-5p, hsa-miR-182-5p, hsa-miR-1825, hsa-miR-186-5p, hsa-miR-187-5p, hsa-miR-18a-5p, hsa-miR-18b-5p, hsa-miR-190a-3p, hsa-miR-192-5p, hsa-miR-193b-3p, hsa-miR-193b-5p, hsa-miR-19a-3p, hsa-miR-19b-3p, hsa-miR-20b-5p, hsa-miR-21-5p, hsa-miR-212-3p, hsa-miR-215-5p, hsa-miR-218-5p, hsa-miR-221-3p, hsa-miR-222-3p, hsa-miR-24-3p, hsa-miR-25-3p, hsa-miR-26a-5p, hsa-miR-26b-5p, hsa-miR-296-3p,
hsa-miR-299-3p, hsa-miR-29a-5p, hsa-miR-302c-3p, hsa-miR-302c-5p, hsa-miR-30b-3p, hsa-miR-30c-1-3p, hsa-miR-30c-2-3p, hsa-miR-3122, hsa-miR-3143, hsa-miR-3157-5p, hsa-miR-3158-5p, hsa-miR-3170, hsa-miR-3187-3p, hsa-miR-3190-3p, hsa-miR-32-3p, hsa-miR-32-5p, hsa-miR-3202, hsa-miR-324-5p, hsa-miR-335-5p, hsa-miR-34a-5p, hsa-miR-3529-3p, hsa-miR-3606-3p, hsa-miR-361-5p, hsa-miR-3620-5p, hsa-miR-363-3p,
hsa-miR-367-3p, hsa-miR-3689a-3p, hsa-miR-3689b-3p, hsa-miR-3689c, hsa-miR-371b-3p, hsa-miR-377-5p, hsa-miR-383-3p, hsa-miR-3913-5p, hsa-miR-3942-3p, hsa-miR-4262, hsa-miR-4265, hsa-miR-4283, hsa-miR-4284, hsa-miR-4296, hsa-miR-4313, hsa-miR-4322, hsa-miR-4325, hsa-miR-4418, hsa-miR-4435, hsa-miR-4437, hsa-miR-4443, hsa-miR-4465, hsa-miR-4473, hsa-miR-448, hsa-miR-4492,
hsa-miR-4498, hsa-miR-450a-1-3p, hsa-miR-4510, hsa-miR-4524a-3p, hsa-miR-4533, hsa-miR-4642, hsa-miR-4656, hsa-miR-4675, hsa-miR-4691-3p, hsa-miR-4701-5p, hsa-miR-4726-3p, hsa-miR-4728-3p, hsa-miR-4728-5p, hsa-miR-4739, hsa-miR-4741, hsa-miR-4755-3p, hsa-miR-4756-5p, hsa-miR-4760-3p, hsa-miR-4768-3p, hsa-miR-4797-5p, hsa-miR-4803, hsa-miR-483-3p, hsa-miR-483-5p, hsa-miR-484, hsa-miR-486-5p,
hsa-miR-498-5p, hsa-miR-5001-5p, hsa-miR-500b-3p, hsa-miR-5011-5p, hsa-miR-509-3-5p, hsa-miR-509-5p, hsa-miR-512-3p, hsa-miR-513a-3p, hsa-miR-513c-3p, hsa-miR-520f-3p, hsa-miR-543, hsa-miR-548at-5p, hsa-miR-548n, hsa-miR-548p, hsa-miR-548s, hsa-miR-548v, hsa-miR-550b-2-5p, hsa-miR-5572, hsa-miR-5579-5p, hsa-miR-5590-5p, hsa-miR-569, hsa-miR-5692a, hsa-miR-5694, hsa-miR-5697, hsa-miR-571,
hsa-miR-581, hsa-miR-588, hsa-miR-590-5p, hsa-miR-6086, hsa-miR-610, hsa-miR-6127, hsa-miR-6129, hsa-miR-6130, hsa-miR-6133, hsa-miR-615-5p, hsa-miR-628-5p, hsa-miR-633, hsa-miR-6501-3p, hsa-miR-6513-5p, hsa-miR-6515-5p, hsa-miR-656-5p, hsa-miR-6737-5p, hsa-miR-6759-5p, hsa-miR-6762-3p, hsa-miR-6779-5p, hsa-miR-6780a-5p, hsa-miR-6785-5p, hsa-miR-6788-5p, hsa-miR-6796-5p, hsa-miR-6797-5p,
hsa-miR-6799-5p, hsa-miR-6802-3p, hsa-miR-6812-5p, hsa-miR-6819-5p, hsa-miR-6829-5p, hsa-miR-6846-5p, hsa-miR-6848-5p, hsa-miR-6855-5p, hsa-miR-6872-3p, hsa-miR-6883-5p, hsa-miR-7-5p, hsa-miR-7106-5p, hsa-miR-758-5p, hsa-miR-762, hsa-miR-769-3p, hsa-miR-7703, hsa-miR-7704, hsa-miR-7848-3p, hsa-miR-7977, hsa-miR-802, hsa-miR-8075, hsa-miR-887-5p, hsa-miR-92a-1-5p, hsa-miR-92a-3p, hsa-miR-92b-3p,
hsa-miR-93-3p, hsa-miR-96-5p, hsa-miR-99b-3p

microRNA set: protein K6-linked ubiquitination (GO:0085020)
